# CHRAC

Organism: Saccharomyces cerevisiae S288C
Source: Gene Ontology annotations
Aspect: cellular component
Evidence codes: IBA biological aspect of ancestor; IDA direct assay; IPI physical interaction

An ISWI complex that contains an ATPase subunit of the ISWI family (SNF2H in mammals, Isw2 in S. cerevisiae), an ACF1 homolog, and additional small histone fold subunits (generally two of these, but Xenopus has only one and some additional non-conserved subunits). CHRAC plays roles in the regulation of RNA polymerase II transcription and in DNA replication and repair.

Genes annotated directly (5):
- DLS1 (Dls1p): part of, IDA PMID:15024052; IPI PMID:17491017; IBA
- DPB3 (DNA polymerase epsilon noncatalytic subunit): part of, IBA
- DPB4 (DNA polymerase epsilon noncatalytic subunit): is active in, IDA PMID:15024052; IPI with ISW2 PMID:15024052 | part of, IDA PMID:14673157; IDA PMID:15024052; IPI with ISW2 PMID:15024052; IPI PMID:17491017; 1 more
- ISW2 (DNA translocase): part of, IDA PMID:14673157; IPI PMID:17491017
- ITC1 (Itc1p): part of, IPI with DPB4 PMID:14673157; IPI PMID:17491017

Identifier: GO:0008623
Synonyms: chromatin accessibility complex
Parent terms: is a ISWI-type complex
